NONHSAG029019
Homo sapiens, miEAA, NPInter mature

microRNAs (2):
- hsa-miR-1249-3p
- hsa-miR-615-3p
